Organism: Homo sapiens
Source: Probes & Drugs

Targets (4):
- TGR: biochemical pActivity 4.3
- TP53 (tumor protein p53): biochemical pActivity 4.6
- AMPC: biochemical pActivity 6.2
- ALDH1A1 (aldehyde dehydrogenase 1 family member A1): biochemical pActivity 4.5

Compound: WAY-301848
